# hemolysis in another organism

Organism: Escherichia coli K-12
Source: Gene Ontology annotations
Aspect: biological process
Evidence codes: IEA electronic annotation

The cytolytic destruction of red blood cells, with the release of intracellular hemoglobin, in one organism by another.

Genes annotated directly (1):
- hlyE (hemolysin E): involved in, IEA

Identifier: GO:0044179
Synonyms: hemolysis in other organism; hemolysis of cells in other organism; hemolysis of erythrocytes in other organism; hemolysis of RBCs in other organism; hemolysis of red blood cells in other organism
Parent terms: is a cytolysis in another organism
